Organism: Homo sapiens
Source: Harmonizome dataset COSMIC Cell Line Gene CNV Profiles
Set type: cell line
Association: gene-cell line associations by copy number variation of gene across cell lines
Measurement: copy number variation by microarray

High copy number (4):
NETO2, GPT2, DNAJA2, ITFG1

Low copy number (3):
- GOLGA8B (golgin A8 family member B)
- NCOR1 (nuclear receptor corepressor 1)
- PWRN2 (Prader-Willi region non-protein coding RNA 2)

Set: KASUMI-1
Human acute myelocytic leukemia cell line; derived from the peripheral blood of a 7-year-old japanese boy with acute myelocytic leukemia in relapse after bone marrow transplantation. (BRENDA Tissue and Enzyme Source Ontology, BTO_0004136)
